# DVDAVP

Organism: Homo sapiens
Source: Probes & Drugs

Targets (4):
- AVPR1B (arginine vasopressin receptor 1B): cellular pActivity 7.62
- AVPR2 (arginine vasopressin receptor 2): biochemical pActivity 10.3; cellular pActivity 10.3
- AVPR1A (arginine vasopressin receptor 1A): biochemical pActivity 6.5
- OXTR (oxytocin receptor): cellular pActivity 6.46
